Gene list: CLATHRIN COAT OF TRANS-GOLGI NETWORK VESICLE
Species: Homo sapiens
Database: Enrichr library COMPARTMENTS Curated 2025
Set type: proteins located in a subcellular compartment
Resource: https://compartments.jensenlab.org/Search

Genes (14):
- AP1S1 (adaptor related protein complex 1 subunit sigma 1)
- AP1S3 (adaptor related protein complex 1 subunit sigma 3)
- AP1B1 (adaptor related protein complex 1 subunit beta 1)
- AP1G2 (adaptor related protein complex 1 subunit gamma 2)
- AP2A1 (adaptor related protein complex 2 subunit alpha 1)
- CLBA1 (clathrin binding box of aftiphilin containing 1)
- AFTPH (aftiphilin)
- AP1S2 (adaptor related protein complex 1 subunit sigma 2)
- AP1M2 (adaptor related protein complex 1 subunit mu 2)
- NCALD (neurocalcin delta)
- AP1G1 (adaptor related protein complex 1 subunit gamma 1)
- SYNRG (synergin gamma)
- SLC18A3 (solute carrier family 18 member A3)
- AP1M1 (adaptor related protein complex 1 subunit mu 1)
